# extracellular fibril organization

Organism: Homo sapiens
Source: Harmonizome dataset GO Biological Process Annotations 2015
Set type: biological process

A process that is carried out at the cellular level which results in the assembly, arrangement of constituent parts, or disassembly of extracellular fibrils, extracellular matrix material consisting of polysaccharides and/or proteins. (Gene Ontology, GO_0043206)

Genes (11):
ADAMTS3, B4GALT7, COL3A1, COL5A1, CST3, FKBP1A, ILK, MFAP4, MFAP5, SNCA, TNXB

Link: http://amigo.geneontology.org/amigo/term/GO:0043206
